ammon gyrus development
Rattus norvegicus, Gene Ontology annotations

The process whose specific outcome is the progression of the ammon gyrus over time, from its formation to the mature structure. The ammon gyrus, often subdivided into the CA1 and CA3 regions, is one of the two interlocking gyri of the hippocampus that is rich in large pyramidal neurons.

Identifier: GO:0021541
Parent terms: is a animal gross anatomical part developmental process; part of hippocampus development
Aspect: biological process
Evidence codes: ISO sequence orthology

Genes annotated directly (1):
- Lrp8 (LDL receptor related protein 8): involved in, ISO
